Organism: Homo sapiens
Source: singleCellBase
Tissue: Kidney

Markers, PMID 31604275 (1):
- FCGR3A (Fc gamma receptor IIIa)

Markers, PMID 31604275 (1):
GNLY

Markers, PMID 31604275 (1):
- NCAM1 (neural cell adhesion molecule 1)

Markers, PMID 31604275 (4):
NKG7, PRF1, GZMC, GZMH

Cell type: Lymphocyte cells, Kidney
Subtypes: NK cell, NKT cell, non- classical monocyte; NK, NKT, CD8 T cell; NK, NKT cell; CD8 T, NKT, NK cell
Papers: Spatiotemporal immune zonation of the Human kidney
